# eye

Organism: Homo sapiens
Source: Harmonizome dataset TISSUES Curated Tissue Protein Expression Evidence Scores
Set type: tissue
Association: protein-tissue associations by integrating evidence from manual literature curation
Measurement: association by literature curation

An organ of sight; especially: a nearly spherical hollow organ that is lined with a sensitive retina, is lodged in a bony orbit in the skull, is the vertebrate organ of sight, and is normally paired. (BRENDA Tissue and Enzyme Source Ontology, BTO_0000439)

Genes (1302):
AACS, ABAT, ABCA12, ABCA4, ABCB10, ABCC5, ABCC6, ABCG1, ABHD11, ABLIM1, ACADS, ACER3, ACOX1, ACSL4, ACTB, ACTG1, ACVR1B, ADCY6, ADD2, ADGRA3, ADGRG4, ADSL, ADSS2, AEBP2, AFG1L,
AFG3L2, AGMO, AGO2, AGRN, AGTRAP, AHCTF1, AHCYL1, AHNAK2, AIPL1, AK1, AKNA, AKR1B1, AKR1B15, ALDH1A1, ALDH1B1, ALDH4A1, ALDOA, ALDOC, ALG12, AMER2, ANGPTL7, ANK2, ANKRD13C, ANKRD33, ANKZF1,
ANO2, ANTKMT, ANXA4, AOC2, AP3M1, APH1A, APIP, APOD, APOE, APOLD1, APP, AQP1, ARF1, ARFGAP2, ARHGAP11A, ARHGAP17, ARHGAP32, ARHGDIG, ARHGEF10L, ARL1, ARL4D, ARL6IP4, ARMC10, ARMCX3, ARR3,
ASMT, ASPSCR1, ASRGL1, ASTN2, ATAD2, ATG16L2, ATG3, ATL1, ATOH7, ATOH8, ATP1A1, ATP1B1, ATP1B2, ATP2A2, ATP5F1A, ATP5PF, ATP6V1B2, ATP6V1C2, ATP6V1H, ATP8B3, AUNIP, AUP1, B2M, B3GAT3, B4GALT3,
BAIAP2L2, BCAR1, BCKDHB, BCL10, BCL2L13, BCO1, BEX3, BFSP1, BFSP2, BIVM, BLOC1S5, BNIP2, BOLA2, BOLA2B, BOP1, BRF2, BRI3, BRPF1, BRSK2, BSG, BTBD6, BTN2A2, BZW1, C1GALT1C1, C2CD3,
C6orf47, CA12, CAAP1, CABLES2, CABP1, CABP2, CABP4, CABP5, CACNA1F, CACNA2D4, CACNG6, CAD, CALN1, CALR, CAMKV, CAMSAP1, CAMSAP2, CAMSAP3, CAMTA2, CAPRIN1, CAPZA2, CAPZB, CARD8, CARD9, CASP9,
CAT, CBFA2T2, CBFB, CBS, CCDC14, CCDC25, CCDC28B, CCNF, CCNG1, CD44, CDC42EP4, CDC73, CDCA7L, CDH23, CDHR1, CDIP1, CDK5RAP1, CDK5RAP2, CDKN1A, CDKN3, CDR2, CDS1, CDS2, CDYL, CELF3,
CENPL, CEP170B, CEP41, CEP83, CEP85, CERKL, CERS5, CES3, CHD1L, CHD6, CHD7, CHM, CHN1, CHRFAM7A, CHRM5, CHRNA5, CHRNA7, CHRNB1, CHTOP, CHURC1, CIAO2B, CIRSR, CISD2, CKB, CLASP1,
CLCA2, CLCN2, CLCN3, CLCN4, CLCN7, CLDN9, CLDND1, CLNS1A, CLRN1, CLTB, CLUL1, CNGA1, CNGB1, CNGB3, CNPY2, CNTNAP2, COG2, COL12A1, COL4A2, COL4A4, COL4A6, COMMD7, COPG2, COPS5, CORO2A,
COX6B1, COX6C, CPA6, CPE, CPLX1, CPLX4, CPSF4, CPT1A, CPT1C, CRB1, CRB2, CRB3, CREB1, CREBRF, CRK, CRMP1, CRX, CRYAA, CRYBB1, CRYBB2, CRYBB3, CRYGA, CRYGC, CRYGD, CRYGS,
CRYM, CRYZL1, CTPS1, CTPS2, CTSH, CTSV, CUEDC2, CUL7, CWC22, CWF19L1, CXCL2, CXXC5, CYP26B1, CYP4V2, DACH1, DAPL1, DARS1, DAXX, DBN1, DBNDD1, DBNL, DCAF11, DCD, DCLRE1B, DCUN1D4,
DDX1, DDX42, DDX46, DDX47, DDX50, DDX51, DFFA, DGKI, DGLUCY, DHFR, DHRS3, DHRS7, DHRS9, DLG2, DLGAP5, DLK2, DLX3, DMD, DNAJB11, DNAJC16, DNPEP, DOCK9, DPH5, DPY19L4, DPYSL2,
DPYSL4, DRAM2, DRD2, DST, DSTYK, DTD2, DTNB, DUT, DXO, DYNC2H1, E2F2, ECH1, ECM2, ECSIT, EDC3, EED, EEF1B2, EEF1G, EFCAB11, EFHD1, EFNB1, EFR3A, EGFLAM, EGLN3, EIF1,
ELF3, ELN, ELOVL4, ELOVL5, EMC8, EML5, ENO1, ENO2, ENTREP2, EPAS1, EPB41L2, EPB41L5, EPHA5, EPHA8, EPRS1, ERC1, ERCC5, ERO1A, ESRRG, ETHE1, EXOC7, EYA2, EYA3, EYA4, F2R,
F2RL2, FABP12, FABP7, FADS1, FAIM, FAM161A, FAM168B, FAM184A, FAM20B, FANCE, FANCL, FASN, FASTKD1, FBXL4, FBXO17, FBXO44, FGF11, FGF12, FGF13, FGF14, FGFR2, FIP1L1, FKBP15, FKBP8, FLYWCH1,
FMN1, FN1, FN3KRP, FNTA, FOSL2, FOXRED2, FRMPD1, FRMPD2, FSAF1, FSCN1, FSCN2, FTO, FUNDC2, FUZ, FXN, FZD1, FZD5, G6PC2, G6PC3, GABRB3, GABRR1, GABRR2, GALNT14, GALR3, GAPDH,
GARS1, GAS2L1, GAS7, GBP6, GDI1, GDPD5, GEMIN7, GFRA1, GGA2, GJA3, GJA8, GLO1, GLRX, GLUD1, GLUD2, GLUL, GMDS, GMPPB, GNA11, GNAT1, GNAT2, GNB3, GNG3, GNGT2, GNL3,
GOLGB1, GOLM1, GOLPH3, GON4L, GORASP1, GPBP1, GPLD1, GPN2, GPN3, GPR143, GPR152, GPR155, GPR162, GPR75, GPX4, GRHL3, GRIK1, GRIPAP1, GRK1, GRK7, GSG1, GSK3A, GSK3B, GSTM4, GSTO1,
GTF2F1, GTF2F2, GTF2H3, GUCA1A, GUCA1C, GUCY2D, GUCY2F, GUK1, H2AC11, H2AJ, H2BC15, H3-3A, H3-3B, H4C1, H4C11, H4C12, H4C13, H4C14, H4C15, H4C16, H4C2, H4C3, H4C4, H4C5, H4C6,
H4C8, H4C9, HACD3, HAGHL, HAUS6, HAUS8, HBEGF, HDAC5, HDAC9, HEBP2, HECTD4, HERPUD1, HES2, HEXA, HEXIM2, HINFP, HINT3, HIRA, HKDC1, HLA-G, HLX, HM13, HMGB3, HNRNPA0, HNRNPA1,
HNRNPC, HNRNPU, HNRNPUL1, HOXC13, HOXC8, HOXC9, HP, HPCA, HPS5, HR, HRH1, HS6ST1, HSCB, HSD17B11, HSD17B14, HSPA2, HTR1D, HTT, HVCN1, ICE1, IGDCC3, IGF2BP3, IGFBP2, IGFLR1, IGSF21,
IL32, IMMP1L, IMP3, IMPG1, INF2, INHBA, INTS13, INTS3, IP6K1, IRF3, IRS1, ISL2, ISLR, ISOC1, ITPK1, IWS1, JAM3, KAT14, KAT2A, KCNAB2, KCNB1, KCNC3, KCNE1, KCNIP4, KCNJ12,
KCNJ13, KCNJ2, KCNMA1, KCNMB4, KCNQ2, KCNQ4, KCNQ5, KCNS1, KCNS3, KCTD10, KCTD16, KDM2A, KDM3B, KDM5A, KDM5C, KHDRBS3, KHSRP, KIF12, KIF13A, KIF17, KIF1A, KIF3A, KIF4A, KIFC3, KIRREL2,
KLF10, KLHDC3, KLRG2, KPNB1, KREMEN1, KRT12, KRT3, LACRT, LAMB3, LAP3, LAPTM4B, LCN1, LEPROTL1, LGALS12, LGSN, LIG1, LIM2, LIN37, LMCD1, LMNB1, LMO1, LMO4, LONP1, LOXL4, LPCAT1,
LRFN4, LRIT1, LRIT2, LRP12, LRP8, LRRC38, LRWD1, LSM1, LSM10, LSS, LTA4H, LUM, LYPLA1, LYSMD3, MACROD1, MAK, MALSU1, MAN1C1, MANF, MAP3K5, MAP4, MATK, MBTD1, MCTS1, MCU,
MEA1, MED15, MED24, MED25, MED30, MEF2D, MEGF10, METTL25B, METTL2B, MFGE8, MFSD2A, MGARP, MIER1, MIF, MIR3187, MKRN2, MLX, MLXIPL, MLYCD, MMD2, MOAP1, MOSPD3, MPND, MPP3, MPP4,
MRPL18, MRPL22, MRPL51, MRPL57, MRPS23, MRPS34, MRPS5, MRPS7, MSMO1, MSRB2, MTA2, MTARC1, MTHFD1, MTHFD1L, MTMR6, MTNR1B, MTREX, MTRF1L, MTX3, MVP, MXRA8, MYBBP1A, MYBL2, MYCBP, MYH10,
MYH13, MYL6, MYO1C, MYO1F, MYO7A, MYOC, MYOG, MYRIP, MZT2B, NAA25, NAA40, NACC1, NASP, NBAS, NBL1, NDP, NDUFA1, NDUFA5, NDUFAF2, NDUFB11, NDUFV1, NECAP2, NEFH, NEFM, NELFE,
NET1, NETO1, NEUROD1, NEUROG1, NFATC2IP, NFE2L1, NFX1, NGF, NHLH1, NISCH, NME1-NME2, NME2, NME3, NMNAT1, NNAT, NNMT, NOAZFP, NOC4L, NOP2, NOS1, NOS2, NOTCH2NLA, NPDC1, NPR1, NPR3,
NPVF, NR1I3, NR2E3, NRARP, NRL, NSDHL, NT5C, NT5DC2, NUB1, NUBP1, NUCLEOLIN, NUDC, NUDT12, NUDT21, NUDT4, NUMBL, NVL, NXNL1, NYNRIN, ODF2, OGA, OGG1, OLFM1, OLFML2A, OLFML2B,
OPN1LW, OPN1MW, OPN1MW2, OPN1SW, OPRPN, OPTC, OPTN, ORMDL1, OTP, OTUB2, OTUD7B, OTX1, OTX2, OXNAD1, PACC1, PACS2, PACSIN2, PAFAH2, PAGR1, PAICS, PAIP2, PAK4, PALS1, PALS2, PAN2,
PAPSS1, PARD6A, PASK, PATL1, PAX6, PCBP2, PCDH15, PCGF6, PCID2, PCLAF, PCP4, PCSK7, PDAP1, PDC, PDCL3, PDE5A, PDE6A, PDE6B, PDE6C, PDE6G, PDE6H, PDE9A, PDGFD, PDXK, PDXP,
PEX11B, PEX5, PEX7, PGAM5, PHAX, PHC2, PHF20, PHF21B, PHLPP2, PHYHIPL, PIBF1, PIGM, PIGO, PIGQ, PITPNC1, PKD2L1, PKM, PLCB4, PLCH1, PLEKHB1, PLEKHG4, PLGRKT, PNN, PNO1, PNPLA2,
POC1A, POGZ, POLR1D, POLR2J3, POLR3E, POLR3GL, PORCN, POU4F1, POU4F2, POU6F2, PPCDC, PPDPF, PPEF1, PPEF2, PPIP5K1, PPP1R15B, PPP1R3B, PPP1R3C, PPP2R5C, PPP2R5D, PPP2R5E, PPP4R3A, PRDM2, PRELID1, PRELID3B,
PREX1, PRKACA, PRKACB, PRKN, PRMT2IP, PRMT6, PROM1, PRPF3, PRR11, PRR4, PRRC2B, PRRT2, PRTFDC1, PSAP, PSIP1, PSMD3, PSME3IP1, PSMG1, PTBP2, PTCD3, PTGFR, PTH2R, PTP4A3, PTPN1, PTPN11,
PTPN13, PTPN2, PTPRF, PUS7, RAB17, RAB27A, RAB43, RAB5B, RABL2A, RABL2B, RAD54L2, RAI14, RALA, RALB, RANBP3, RASL12, RASSF2, RAX, RAX2, RBBP4, RBM17, RBMXL1, RBP3, RBPJ, RCC1,
RCL1, RCVRN, RD3, RDH10, RDH11, RDH8, RDX, REEP5, REEP6, RELT, REPIN1, RERG, RGMA, RGPD4, RGR, RGS16, RGS20, RGS5, RGS9, RHBDD1, RHBDF2, RHO, RHOA, RHOBTB2, RHOC,
RIN3, RING1, RIPPLY3, RIT1, RNF10, RNF123, RNF146, RNF166, RNF213, RNPC3, ROM1, RORA, RORB, RP1, RP1L1, RP2, RPAIN, RPAP1, RPE65, RPGR, RPGRIP1, RPL22, RPL27, RPL34, RPL36A,
RPL39, RPL7, RPL7A, RPL7L1, RPL9, RPLP1, RPRD1A, RPRML, RPS11, RPS15A, RPS19, RPS24, RPS29, RPS3A, RPS6KB1, RPUSD3, RRAD, RRH, RRM2B, RS1, RSBN1L, RSU1, RTBDN, RTN3, RXRG,
S100A13, SAG, SAMD11, SART3, SBSPON, SCAF1, SCAND3, SCAPER, SCARB2, SCG3, SCGB2A1, SCNM1, SCPEP1, SCYL1, SDK2, SEC16B, SEC24A, SEC24B, SEH1L, SEMA4D, SEPTIN9, SERAC1, SERPINF1, SERPINI1, SETD3,
SETX, SF1, SF3A3, SF3B2, SF3B5, SFRP2, SFRP5, SFXN3, SGCD, SH2B1, SH3BGRL2, SH3BP4, SH3RF1, SHROOM2, SIAH1, SIRT5, SIRT6, SIX3, SIX5, SIX6, SKA2, SLC12A2, SLC12A4, SLC19A2, SLC1A7,
SLC24A1, SLC24A2, SLC24A5, SLC25A23, SLC25A24, SLC25A28, SLC25A33, SLC25A4, SLC25A5, SLC25A6, SLC29A3, SLC29A4, SLC30A6, SLC35A5, SLC37A4, SLC38A1, SLC38A2, SLC38A5, SLC39A6, SLC44A1, SLC44A2, SLC46A1, SLC47A1, SLC4A11, SLC4A4,
SLC4A7, SLC6A6, SLC6A8, SLU7, SMAD9, SMARCC1, SMCHD1, SMCR8, SMIM11, SNAP25, SNRPD1, SNX27, SNX6, SOX2, SOX9, SPAG9, SPATS2L, SPC24, SPG21, SPHK2, SPOUT1, SPPL2B, SPRR3, SPSB3, SPTBN5,
SRCIN1, SRD5A1, SRD5A3, SRP54, SRPRB, SRRM2, SSBP3, SSBP4, SSH1, SSPN, SSTR2, SSX2IP, ST6GALNAC5, STAG2, STAMBP, STAU2, STIM2, STK26, STK3, STOM, STRAP, STRBP, STX1B, STX4, STXBP4,
SUMF2, SUPT16H, SV2A, SYK, SYNCRIP, SYNPR, TAB2, TAB3, TADA2A, TAF5L, TAF7L, TAFA2, TATDN1, TBC1D24, TBC1D7, TBCC, TBCE, TBPL1, TBX20, TCEAL3, TCF7L1, TCN2, TCOF1, TEAD2, TECPR1,
TEF, TENT5A, TESK1, TFRC, TGFB1, THAP4, THBS3, THUMPD3, THY1, TIMM50, TM7SF2, TMEM114, TMEM145, TMEM164, TMEM169, TMEM185A, TMEM187, TMEM201, TMEM215, TMEM245, TMEM38A, TMEM50B, TMEM51, TMEM53, TMEM60,
TMOD2, TMPO, TMPRSS3, TMSB15A, TMUB2, TMX2, TNFRSF11B, TNFRSF21, TOLLIP, TOMM20, TOMM40, TOMM40L, TOMM7, TOR3A, TP53INP2, TPD52L2, TPM4, TPPP3, TRAF4, TRAP1, TRAPPC2L, TREX1, TRIM11, TRIM14, TRIM24,
TRIM62, TRIM63, TRMT10B, TRMT9B, TSC22D3, TSEN2, TSEN34, TSG101, TSPAN10, TTC5, TTK, TTLL1, TTR, TUBA1A, TUBB, TUBB2A, TUBD1, TUBGCP3, TULP1, TULP3, TXN, TXN2, TXNDC5, TXNIP, TYW5,
UBA7, UBE2D2, UBE2Z, UBL5, UBN2, UBR7, UBXN4, UHMK1, UNC119, UPF3A, UPK1B, UPK3BL1, UQCC6, USF3, USP1, USP10, USP11, USP3, USP33, USP47, USP48, USP49, USP9X, USP9Y, UTP14A,
VARS2, VCAM1, VCL, VCPKMT, VDAC2, VDR, VEGFA, VEZT, VILL, VMA22, VPS11, VPS26B, VPS36, VSX1, WASHC2A, WBP1, WBP11, WDR1, WDR19, WDR48, WDR75, WDR83OS, XPO5, XRCC1, YARS2,
YIPF5, YWHAZ, YY1AP1, ZBTB1, ZBTB24, ZBTB9, ZC2HC1A, ZC3H11A, ZCCHC17, ZDHHC13, ZFAND1, ZFAND5, ZFP30, ZFP82, ZFR, ZFYVE1, ZMYND8, ZNF124, ZNF195, ZNF2, ZNF200, ZNF232, ZNF234, ZNF253, ZNF266,
ZNF331, ZNF358, ZNF385A, ZNF414, ZNF473, ZNF480, ZNF518A, ZNF542P, ZNF554, ZNF568, ZNF571, ZNF573, ZNF589, ZNF610, ZNF618, ZNF644, ZNF653, ZNF664, ZNF70, ZNF74, ZNF793, ZNF808, ZNF845, ZNHIT1, ZPLD1,
ZSCAN20, ZSWIM9
